positive regulation of T cell mediated cytotoxicity directed against tumor cell target
Bos taurus, Gene Ontology annotations

Any process that activates or increases the frequency, rate, or extent of T cell mediated cytotoxicity directed against a tumor cell target.

Identifier: GO:0002854
Synonyms: up regulation of T cell mediated cytotoxicity directed against tumor cell target; up-regulation of T cell mediated cytotoxicity directed against tumor cell target; upregulation of T cell mediated cytotoxicity directed against tumor cell target
Parent terms: is a positive regulation of T cell mediated cytotoxicity; is a positive regulation of T cell mediated immune response to tumor cell; is a regulation of T cell mediated cytotoxicity directed against tumor cell target
Regulates: positively regulates T cell mediated cytotoxicity directed against tumor cell target
Aspect: biological process
Evidence codes: ISS sequence or structural similarity

Genes annotated directly (1):
- MR1 (major histocompatibility complex, class I-related): involved in, ISS
